Coffin-Lowry syndrome
Caenorhabditis elegans, Alliance of Genome Resources disease annotations

A syndrome that is characterized by skeletal malformations, growth retardation, hearing deficit, paroxysmal movement disorders, and cognitive impairment in affected males and some carrier females, and has material basis in mutation in the RSK2 gene on chromosome Xp22.

Identifier: DOID:3783
Synonyms: CLS; Coffin syndrome; mental retardation with osteocartilaginous abnormalities
Parent terms: is a X-linked dominant disease; is a syndrome; is a X-Linked Intellectual Developmental Disorders
Evidence codes: IEA electronic annotation

Associated genes (1):
- rskn-1 (Putative ribosomal protein S6 kinase alpha-1;Ribosomal protein S6 kinase): implicated via orthology, IEA based on RPS6KA3 (Hsa), Rps6ka3 (Mmu), S6kII (Dme)
